carbon dioxide transmembrane transport
Rattus norvegicus, Gene Ontology annotations

The process in which carbon dioxide (CO2) is transported across a membrane.

Identifier: GO:0035378
Synonyms: carbon dioxide membrane transport
Parent terms: is a carbon dioxide transport; is a transmembrane transport
Aspect: biological process
Evidence codes: IBA biological aspect of ancestor; IEA electronic annotation; ISO sequence orthology; ISS sequence or structural similarity

Genes annotated directly (5):
- Aqp1 (aquaporin 1): involved in, ISS; IBA; ISO
- Aqp6 (aquaporin 6): involved in, IEA
- Rhag (Rh-associated glycoprotein): involved in, ISS; ISO
- Rhbg (Rh family B glycoprotein): involved in, IEA
- Rhcg (Rh family, C glycoprotein): involved in, IEA
